Organism: Mus musculus
Source: DIANA-TarBase v9

Targets supported by HITS-CLIP (7):
- Dnmt1 (DNA methyltransferase 1)
- Gmfb (glia maturation factor, beta)
- Rpl22 (ribosomal protein L22)
- Commd1b
- Washc1 (WASH complex subunit 1)
- H2bc13 (H2B clustered histone 13)
- Rbm12 (RNA binding motif protein 12)

microRNA: mmu-miR-6987-5p
